Gene set: PFDN4
Species: Homo sapiens
Database: Enrichr library BioPlex 2017
Set type: proteins that physically interact with the named protein or belong to its complex
Resource: http://bioplex.hms.harvard.edu/

Genes (29):
- ATF2 (activating transcription factor 2)
- BANP (BTG3 associated nuclear protein)
- CREB1 (cAMP responsive element binding protein 1)
- CTU2 (cytosolic thiouridylase subunit 2)
- DCAF5 (DDB1 and CUL4 associated factor 5)
- DDB2 (damage specific DNA binding protein 2)
- ERCC8 (ERCC excision repair 8, CSA ubiquitin ligase complex subunit)
- FBXO28 (F-box protein 28)
- GNB2 (G protein subunit beta 2)
- KATNA1 (katanin catalytic subunit A1)
- KATNB1 (katanin regulatory subunit B1)
- MIOS (meiosis regulator for oocyte development)
- MTFR1L (mitochondrial fission regulator 1 like)
- NEDD1 (NEDD1 gamma-tubulin ring complex targeting factor)
- PDRG1 (p53 and DNA damage regulated 1)
- PFDN1 (prefoldin subunit 1)
- PFDN2 (prefoldin subunit 2)
- PFDN5 (prefoldin subunit 5)
- PFDN6 (prefoldin subunit 6)
- RC3H2 (ring finger and CCCH-type domains 2)
- RPUSD2 (RNA pseudouridine synthase domain containing 2)
- SPIN2B (spindlin family member 2B)
- SPIN3 (spindlin family member 3)
- TRAF7 (TNF receptor associated factor 7)
- UBB (ubiquitin B)
- VBP1 (VHL binding protein 1)
- WDR86 (WD repeat domain 86)
- ZBTB33 (zinc finger and BTB domain containing 33)
- ZZZ3 (zinc finger ZZ-type containing 3)
